Organism: Mus musculus
Source: miEAA, miRTarBase mature

microRNAs (1):
mmu-miR-155-3p

microRNA set: Mitf
